GO term: ADA complex
Species: Nakaseomyces glabratus CBS 138
Database: Gene Ontology annotations
Description: A chromatin remodeling complex that regulates transcription via acetylation primarily of nucleosomal histones H3 and H2B. In budding yeast shares the histone acetylation (HAT) module of ADA2-GCN5-NGG1-SGF29 with the related SAGA complex.
Identifier: GO:0140671
Synonyms: ADA HAT complex; ADA histone acetyltransferase complex
Parent terms: is a SAGA-type complex
Aspect: cellular component
Evidence codes: IMP mutant phenotype

Genes annotated directly (3):
- ADA3: part of, IMP PMID:36715154
- GCN5 (histone acetyltransferase GCN5): part of, IMP PMID:36715154
- ADA2 (chromatin-binding transcription regulator ADA2): part of, IMP PMID:36715154
